Set: Motor Cortex-cluster-SST+ CLIC6+ Layer 1-2 GABAergic Neuron
Species: Homo sapiens
Database: Enrichr library Azimuth 2023
Set type: marker genes of a cell type
Resource: https://azimuth.hubmapconsortium.org/

Genes (9):
CLIC6 CMTM8 NDST4 NEDD4 NKAIN2 SST SGCZ FBN2 SYTL5
